Eastern equine encephalitis virus (strain PE-3.0815): curated Gene Ontology annotations
Source: UniProt-GOA
Evidence codes: IPI physical interaction; ISS sequence or structural similarity

symbiont-mediated suppression of host toll-like receptor signaling pathway (biological process, GO:0039722)
- Q306W7 (Structural polyprotein): involved in, ISS

ATP hydrolysis activity (molecular function, GO:0016887)
- Q306W8 (Polyprotein P1234): enables, ISS

mRNA 5'-triphosphate monophosphatase activity (molecular function, GO:0140818)
- Q306W8: enables, ISS

poly(A) RNA polymerase activity (molecular function, GO:1990817)
- Q306W8: enables, ISS

protein binding (molecular function, GO:0005515)
- Q306W8: enables, IPI with UniProtKB:Q00610 PMID:37100772

ribonucleoside triphosphate phosphatase activity (molecular function, GO:0017111)
- Q306W8: enables, ISS

host cell cytoplasm (cellular component, GO:0030430)
- Q306W8: located in, ISS
- Q306W7: located in, ISS

host cell cytoplasmic vesicle membrane (cellular component, GO:0044162)
- Q306W8: located in, ISS

host cell nucleus (cellular component, GO:0042025)
- Q306W8: located in, ISS
- Q306W7: located in, ISS

host cell plasma membrane (cellular component, GO:0020002)
- Q306W8: located in, ISS
- Q306W7: located in, ISS

virion membrane (cellular component, GO:0055036)
- Q306W7: located in, ISS
